# extracellular matrix (I) (M2.0)

Organism: Homo sapiens
Source: Blood transcription modules (Li and others, 2014)

Genes (30):
COL4A1 LAMA4 COL1A1 PDGFC FSTL1 NID1 FBN1 MMP2 BGN COL5A2 MXRA8 SPP1 COL1A2 NID2 COL6A2 THBS1 COL3A1 CDH11 PDGFRB AEBP1 PDGFRA VCAN DCN THBS2 LUM
COL4A2 COL6A1 PCOLCE COL5A1 COL6A3
